# negative regulation of blood vessel endothelial cell migration

Organism: Bos taurus
Source: Gene Ontology annotations
Aspect: biological process
Evidence codes: IEA electronic annotation; ISS sequence or structural similarity

Any process that stops, prevents, or reduces the frequency, rate or extent of the migration of the endothelial cells of blood vessels.

Genes annotated directly (2):
- HRG (histidine rich glycoprotein): involved in, ISS
- TGFB1 (transforming growth factor beta 1): involved in, IEA; ISS

Genes annotated directly: involved in, IEA (10):
ATP2B4 THBS1 GADD45A ANGPT4 APOE JUP CSNK2B VASH1 FGF2 ACVRL1

Further genes annotated to more specific terms (7):
ITGB1BP1, SPRED1, NOTCH1, MMRN2, TBXA2R, KLF4, HDAC5

Identifier: GO:0043537
Synonyms: down regulation of blood vessel endothelial cell migration; down-regulation of blood vessel endothelial cell migration; downregulation of blood vessel endothelial cell migration
Parent terms: is a negative regulation of endothelial cell migration; is a regulation of blood vessel endothelial cell migration
Regulates: negatively regulates blood vessel endothelial cell migration
Child terms with annotated genes: negative regulation of cell migration involved in sprouting angiogenesis (8)
